Organism: Homo sapiens
Source: DSigDB
Evidence: ChEMBL activity

Targets (2):
- GALK1 (galactokinase 1): Potency 42128.5 nM
- MAPT (microtubule associated protein tau): Potency 15848.9 nM; Potency 14125.4 nM

Compound: pyrantel pamoate
